Drug targets in DrugBank (Homo sapiens), drug, status and target genes

Pascolizumab (status not stated): IL4
Romilkimab (status not stated): IL4, IL13
Tepoxalin (status not stated): IL4, ALOX5
Anthranilic acid (experimental): IL4I1, DAO
Citric acid (approved, nutraceutical): IL4I1, TRPV4, AKR1B1, C8G, CS, PLEKHA1, MDH2, RNASE1, APRT, RNASE3, HGS, ITPA, CPB1, CTDSP1, SRC, LSM6
Flavin adenine dinucleotide (approved): IL4I1, MAOA, ACOX1, DPYD, POR, FDXR, CYB5R1, AIFM1, GFER, GCDH, DLD, NQO1, GSR, ERO1B, IVD, ACADS, NDUFA9, NQO2, DAO, MAOB, ACAD8, CYB5R3, ACADM, XDH, NOS1, TXNRD1
Vinylglycine (experimental): IL4I1, ACCS
AER001 (status not stated): IL4R, IL13RA2
Mepolizumab (approved): IL5
Reslizumab (approved): IL5
Dimethyl sulfoxide (approved): IL5RA, MUC16, MYC
C326 (status not stated): IL6
Ginseng (nutraceutical): IL6, AHR, PTGS2
Olokizumab (status not stated): IL6
Siltuximab (approved): IL6
Satralizumab (approved): IL6R
Tocilizumab (approved): IL6R
L-Myo-Inositol-1-Phosphate (experimental): IMPA1
6-Chloropurine Riboside, 5'-Monophosphate (experimental): IMPDH1, IMPDH2, PPAT
Merimepodib (status not stated): IMPDH1, ERBB2, EGFR
Mizoribine (status not stated): IMPDH1
Mycophenolic acid (approved): IMPDH1, IMPDH2
Phenacetin (withdrawn): IMPDH1, PTGS1
Ribavirin (approved): IMPDH1, IMPDH2
Taribavirin (status not stated): IMPDH1, ENPP1, NT5C2
Tiazofurine (experimental): IMPDH1
VX-148 (status not stated): IMPDH1, IMPDH2
Selenazole-4-carboxyamide-adenine dinucleotide (experimental): IMPDH2
Reversine (experimental): INCENP, MAP2K1, AURKB, ADORA3
Garetosmab (status not stated): INHBA
D-Myo-Inositol-1,4-Bisphosphate (experimental): INPP5B
AQX-1125 (status not stated): INPP5D
ISF402 (status not stated): INS
Inulin (approved, nutraceutical): INS
M-Cresol (experimental): INS
AT1391 (status not stated): INSR
Azemiglitazone (status not stated): INSR
Chromic chloride (approved): INSR
Insulin argine (experimental): INSR, IGF1R
Insulin aspart (approved): INSR, IGF1R
